GO0030119 ap type membrane coat adaptor complex
Homo sapiens, miEAA, miRWalk GO mature

microRNAs (21):
hsa-miR-101-3p hsa-miR-106b-5p hsa-miR-10a-5p hsa-miR-122-5p hsa-miR-145-5p hsa-miR-155-5p hsa-miR-15b-5p hsa-miR-186-5p hsa-miR-18a-3p hsa-miR-192-5p hsa-miR-193b-3p hsa-miR-204-5p hsa-miR-215-5p hsa-miR-24-3p hsa-miR-26b-5p hsa-miR-30a-5p hsa-miR-30c-2-3p hsa-miR-484 hsa-miR-652-3p hsa-miR-877-5p hsa-miR-93-5p
